microRNA set: GO0005921 gap junction
Species: Mus musculus
Database: miEAA, miRWalk GO mature

microRNAs (14):
mmu-miR-34b-5p, mmu-miR-541-5p, mmu-miR-9-5p, mmu-miR-324-3p, mmu-miR-30e-5p, mmu-miR-206-3p, mmu-miR-7b-5p, mmu-miR-181a-5p, mmu-miR-1a-3p, mmu-miR-124-3p, mmu-miR-425-5p, mmu-miR-362-5p, mmu-miR-190a-5p, mmu-miR-223-3p
